# PLD1-related congenital heart disease

Organism: Homo sapiens
Source: GenCC gene-disease validity submissions

Genes (1):
- PLD1 (phospholipase D1): definitive (autosomal recessive, ClinGen) PMID:27799408 PMID:33645542

Identifier: MONDO:1010144
